# LINC02519

Organism: Homo sapiens
Source: Enrichr library lncHUB lncRNA Co-Expression
Set type: genes whose expression correlates most with the named gene across public RNA-seq samples
Resource: https://amp.pharm.mssm.edu/lnchub/

Genes (100):
AHDC1 AKAP8L ANTXR1 ARHGEF17 ATN1 BCAM BCL9L BGN C1QTNF7 CALHM2 CCDC24 CDH11 CEP164 CIC CLK2 CNKSR1 COL10A1 COL13A1 CSAD DOK7 FAM153B FGF14 FOLR1 FOXO6 GOLGA6L9
GRAMD1A GRAMD2A HDAC7 HOXC4 HOXD3 HOXD4 IL1R1 INPPL1 INTS3 IQCN IRF2BPL ITGA11 ITGBL1 KCNK15 KLHL14 LAMA5 LDB1 LMCD1 LTBP2 LYPD6B MAPK15 MATN3 MBD6 MED25 MEGF6
MEIS1 MMP23B MSLN MUC1 MUC16 NDNF NFATC4 NPR1 PBX2 PLXDC2 PLXNA3 PODN PRDM6 PRELP PRICKLE4 RBMS1 RFX1 RGL2 RGL3 ROR1 RSPO1 SFTPB SIN3B SIX5 SKI
SLC9C2 SMAD6 SOX12 SPACA6 SPON1 SSPN STK36 TBX19 TBX4 TBX5 TEAD3 THBS3 TMEM125 TMPRSS3 TP53I11 TPM4 USP21 WT1 WTIP ZFP92 ZNF316 ZNF467 ZNF503 ZSCAN30 ZSWIM4
